Organism: Homo sapiens
Source: miEAA, NPInter mature

microRNAs (53):
hsa-miR-495-3p, hsa-miR-218-1-3p, hsa-miR-302d-3p, hsa-miR-214-5p, hsa-miR-224-5p, hsa-miR-520b-3p, hsa-miR-378b, hsa-miR-346, hsa-miR-378e, hsa-miR-892c-3p, hsa-miR-491-3p, hsa-miR-520c-3p, hsa-miR-4295, hsa-miR-199b-5p, hsa-miR-378d, hsa-miR-302a-3p, hsa-miR-372-3p, hsa-miR-485-3p, hsa-miR-20b-3p, hsa-miR-301b-3p, hsa-miR-520e-3p, hsa-miR-339-5p, hsa-miR-365a-3p, hsa-miR-133b, hsa-miR-6884-5p,
hsa-miR-299-3p, hsa-miR-3666, hsa-miR-373-3p, hsa-miR-454-3p, hsa-miR-378h, hsa-miR-106b-3p, hsa-miR-193b-3p, hsa-miR-199a-5p, hsa-miR-130b-3p, hsa-miR-378i, hsa-miR-296-3p, hsa-miR-106a-3p, hsa-miR-665, hsa-miR-5688, hsa-miR-188-3p, hsa-miR-130a-3p, hsa-miR-378a-5p, hsa-miR-302e, hsa-miR-520d-5p, hsa-miR-302b-3p, hsa-miR-378f, hsa-miR-520a-5p, hsa-miR-378c, hsa-miR-365b-3p, hsa-miR-422a,
hsa-miR-301a-3p, hsa-miR-370-3p, hsa-miR-532-3p

microRNA set: RP11-498C9.3
